Organism: Mus musculus
Source: miEAA, NPInter mature

microRNAs (13):
mmu-miR-130b-3p, mmu-miR-149-5p, mmu-miR-186-5p, mmu-miR-19a-3p, mmu-miR-19b-3p, mmu-miR-301a-3p, mmu-miR-301b-3p, mmu-miR-3064-5p, mmu-miR-3085-3p, mmu-miR-6341, mmu-miR-6382, mmu-miR-6389, mmu-miR-721

microRNA set: NONMMUG002986
